progressive ataxia absent speech neurodevelopmental disorder with poor growth and dysmorphic facies
Xenopus tropicalis, Alliance of Genome Resources disease annotations

A syndrome characterized by dysmorphic facies, delayed motor development with ataxic or spastic gait, impaired intellectual development with absent speech, and poor overall growth, including microcephaly and short stature,  that has material basis in homozygous mutation in the SEL1L gene on chromosome 14q31.

Identifier: DOID:0070813
Synonyms: NEDGSAF
Parent terms: is a autosomal recessive disease; is a syndrome; is a Facies; is a Ataxia; is a speech disorder
Evidence codes: IEA electronic annotation

Associated genes (1):
- sel1l (SEL1L adaptor subunit of SYVN1 ubiquitin ligase): implicated via orthology, IEA based on SEL1L (Hsa)
